# cellular response to epidermal growth factor stimulus (GO:0071364)

Organism: Homo sapiens
Source: miEAA, GO Annotations indirect mature

microRNAs (759):
hsa-let-7a-5p, hsa-let-7b-5p, hsa-let-7g-5p, hsa-miR-1-3p, hsa-miR-1-5p, hsa-miR-100-3p, hsa-miR-100-5p, hsa-miR-101-3p, hsa-miR-101-5p, hsa-miR-103a-2-5p, hsa-miR-103a-3p, hsa-miR-105-5p, hsa-miR-106a-5p, hsa-miR-106b-3p, hsa-miR-106b-5p, hsa-miR-107, hsa-miR-10a-5p, hsa-miR-1180-3p, hsa-miR-1183, hsa-miR-1207-5p, hsa-miR-122-5p, hsa-miR-1226-3p, hsa-miR-1226-5p, hsa-miR-1229-3p, hsa-miR-1229-5p,
hsa-miR-1236-3p, hsa-miR-1238-3p, hsa-miR-124-3p, hsa-miR-1245b-3p, hsa-miR-1247-3p, hsa-miR-1247-5p, hsa-miR-1250-3p, hsa-miR-125a-3p, hsa-miR-125a-5p, hsa-miR-125b-5p, hsa-miR-126-5p, hsa-miR-1260b, hsa-miR-1271-5p, hsa-miR-1275, hsa-miR-1277-5p, hsa-miR-128-3p, hsa-miR-1281, hsa-miR-1285-5p, hsa-miR-129-5p, hsa-miR-1292-5p, hsa-miR-1293, hsa-miR-1296-5p, hsa-miR-1298-5p, hsa-miR-1299, hsa-miR-1301-3p,
hsa-miR-1303, hsa-miR-1304-3p, hsa-miR-130b-3p, hsa-miR-130b-5p, hsa-miR-132-3p, hsa-miR-1321, hsa-miR-1323, hsa-miR-133a-3p, hsa-miR-133a-5p, hsa-miR-133b, hsa-miR-134-5p, hsa-miR-135a-5p, hsa-miR-136-3p, hsa-miR-136-5p, hsa-miR-137-3p, hsa-miR-138-5p, hsa-miR-139-3p, hsa-miR-139-5p, hsa-miR-140-5p, hsa-miR-142-3p, hsa-miR-143-5p, hsa-miR-144-3p, hsa-miR-145-3p, hsa-miR-145-5p, hsa-miR-146a-3p,
hsa-miR-146a-5p, hsa-miR-146b-5p, hsa-miR-148a-5p, hsa-miR-148b-3p, hsa-miR-148b-5p, hsa-miR-149-3p, hsa-miR-150-5p, hsa-miR-153-5p, hsa-miR-1539, hsa-miR-155-3p, hsa-miR-155-5p, hsa-miR-15b-5p, hsa-miR-16-5p, hsa-miR-17-3p, hsa-miR-17-5p, hsa-miR-181a-5p, hsa-miR-181b-5p, hsa-miR-181c-5p, hsa-miR-181d-5p, hsa-miR-182-3p, hsa-miR-182-5p, hsa-miR-183-5p, hsa-miR-185-5p, hsa-miR-186-3p, hsa-miR-186-5p,
hsa-miR-188-5p, hsa-miR-18a-3p, hsa-miR-18a-5p, hsa-miR-1914-3p, hsa-miR-1915-3p, hsa-miR-192-5p, hsa-miR-193a-3p, hsa-miR-193a-5p, hsa-miR-193b-3p, hsa-miR-193b-5p, hsa-miR-194-5p, hsa-miR-196a-3p, hsa-miR-197-3p, hsa-miR-197-5p, hsa-miR-1976, hsa-miR-199a-5p, hsa-miR-199b-5p, hsa-miR-19a-3p, hsa-miR-19b-3p, hsa-miR-200a-3p, hsa-miR-200a-5p, hsa-miR-200b-3p, hsa-miR-200b-5p, hsa-miR-200c-3p, hsa-miR-203a-3p,
hsa-miR-204-5p, hsa-miR-205-5p, hsa-miR-2054, hsa-miR-206, hsa-miR-208a-5p, hsa-miR-208b-5p, hsa-miR-20a-5p, hsa-miR-20b-5p, hsa-miR-21-5p, hsa-miR-211-3p, hsa-miR-211-5p, hsa-miR-2114-5p, hsa-miR-2116-3p, hsa-miR-2116-5p, hsa-miR-2117, hsa-miR-215-5p, hsa-miR-216a-3p, hsa-miR-216a-5p, hsa-miR-217-5p, hsa-miR-218-5p, hsa-miR-219a-5p, hsa-miR-22-3p, hsa-miR-22-5p, hsa-miR-221-3p, hsa-miR-222-3p,
hsa-miR-223-5p, hsa-miR-224-3p, hsa-miR-2355-5p, hsa-miR-23a-3p, hsa-miR-23b-3p, hsa-miR-24-3p, hsa-miR-25-3p, hsa-miR-25-5p, hsa-miR-26b-5p, hsa-miR-27a-3p, hsa-miR-27a-5p, hsa-miR-27b-3p, hsa-miR-28-3p, hsa-miR-28-5p, hsa-miR-2861, hsa-miR-296-3p, hsa-miR-298, hsa-miR-29a-3p, hsa-miR-29a-5p, hsa-miR-301a-5p, hsa-miR-301b-3p, hsa-miR-301b-5p, hsa-miR-302a-3p, hsa-miR-302b-3p, hsa-miR-302b-5p,
hsa-miR-302c-3p, hsa-miR-302c-5p, hsa-miR-302d-3p, hsa-miR-302d-5p, hsa-miR-302e, hsa-miR-3074-3p, hsa-miR-3074-5p, hsa-miR-30a-3p, hsa-miR-30a-5p, hsa-miR-30b-5p, hsa-miR-30c-5p, hsa-miR-30d-3p, hsa-miR-30d-5p, hsa-miR-30e-3p, hsa-miR-30e-5p, hsa-miR-31-5p, hsa-miR-3116, hsa-miR-3121-5p, hsa-miR-3122, hsa-miR-3127-3p, hsa-miR-3127-5p, hsa-miR-3132, hsa-miR-3135a, hsa-miR-3135b, hsa-miR-3136-5p,
hsa-miR-3140-3p, hsa-miR-3140-5p, hsa-miR-3143, hsa-miR-3144-5p, hsa-miR-3148, hsa-miR-3150b-3p, hsa-miR-3152-5p, hsa-miR-3153, hsa-miR-3156-3p, hsa-miR-3157-5p, hsa-miR-3158-5p, hsa-miR-3160-3p, hsa-miR-3174, hsa-miR-3175, hsa-miR-3180-5p, hsa-miR-3182, hsa-miR-3184-5p, hsa-miR-3185, hsa-miR-3187-3p, hsa-miR-3191-3p, hsa-miR-3191-5p, hsa-miR-3193, hsa-miR-3194-3p, hsa-miR-32-3p, hsa-miR-32-5p,
hsa-miR-320a-3p, hsa-miR-323b-5p, hsa-miR-324-3p, hsa-miR-324-5p, hsa-miR-326, hsa-miR-328-5p, hsa-miR-329-3p, hsa-miR-329-5p, hsa-miR-330-5p, hsa-miR-331-3p, hsa-miR-335-3p, hsa-miR-335-5p, hsa-miR-338-3p, hsa-miR-338-5p, hsa-miR-339-5p, hsa-miR-33a-3p, hsa-miR-33a-5p, hsa-miR-340-3p, hsa-miR-345-3p, hsa-miR-346, hsa-miR-34a-5p, hsa-miR-3606-3p, hsa-miR-3609, hsa-miR-361-3p, hsa-miR-361-5p,
hsa-miR-3614-3p, hsa-miR-3616-5p, hsa-miR-3617-3p, hsa-miR-362-3p, hsa-miR-3622b-5p, hsa-miR-363-5p, hsa-miR-3652, hsa-miR-3667-3p, hsa-miR-3672, hsa-miR-3674, hsa-miR-3681-3p, hsa-miR-3685, hsa-miR-3686, hsa-miR-369-3p, hsa-miR-3692-3p, hsa-miR-3714, hsa-miR-372-3p, hsa-miR-373-3p, hsa-miR-374a-3p, hsa-miR-374a-5p, hsa-miR-374b-5p, hsa-miR-375-3p, hsa-miR-376a-3p, hsa-miR-376a-5p, hsa-miR-376c-3p,
hsa-miR-377-5p, hsa-miR-378a-3p, hsa-miR-382-5p, hsa-miR-383-3p, hsa-miR-384, hsa-miR-3907, hsa-miR-3910, hsa-miR-3913-5p, hsa-miR-3919, hsa-miR-3921, hsa-miR-3926, hsa-miR-3942-3p, hsa-miR-3944-5p, hsa-miR-3977, hsa-miR-3978, hsa-miR-421, hsa-miR-423-3p, hsa-miR-423-5p, hsa-miR-4252, hsa-miR-4257, hsa-miR-4261, hsa-miR-4269, hsa-miR-4270, hsa-miR-4273, hsa-miR-4277,
hsa-miR-4279, hsa-miR-4282, hsa-miR-4284, hsa-miR-4287, hsa-miR-4288, hsa-miR-429, hsa-miR-4297, hsa-miR-4301, hsa-miR-4302, hsa-miR-4310, hsa-miR-4313, hsa-miR-4315, hsa-miR-4317, hsa-miR-4326, hsa-miR-4328, hsa-miR-4418, hsa-miR-4422, hsa-miR-4427, hsa-miR-4430, hsa-miR-4433a-3p, hsa-miR-4433b-5p, hsa-miR-4435, hsa-miR-4436b-5p, hsa-miR-4439, hsa-miR-4441,
hsa-miR-4446-5p, hsa-miR-4447, hsa-miR-4452, hsa-miR-4457, hsa-miR-4464, hsa-miR-4471, hsa-miR-4472, hsa-miR-4477a, hsa-miR-4481, hsa-miR-4482-3p, hsa-miR-4483, hsa-miR-4485-5p, hsa-miR-4487, hsa-miR-4493, hsa-miR-4497, hsa-miR-4499, hsa-miR-449b-3p, hsa-miR-4504, hsa-miR-4506, hsa-miR-450a-1-3p, hsa-miR-4513, hsa-miR-4514, hsa-miR-4524a-3p, hsa-miR-4525, hsa-miR-4527,
hsa-miR-4534, hsa-miR-4537, hsa-miR-455-3p, hsa-miR-4635, hsa-miR-4639-5p, hsa-miR-4646-3p, hsa-miR-4651, hsa-miR-4652-5p, hsa-miR-4653-5p, hsa-miR-4659a-3p, hsa-miR-4659a-5p, hsa-miR-4659b-3p, hsa-miR-4659b-5p, hsa-miR-4664-3p, hsa-miR-4665-5p, hsa-miR-4666a-5p, hsa-miR-4667-5p, hsa-miR-4668-5p, hsa-miR-4670-5p, hsa-miR-4677-3p, hsa-miR-4677-5p, hsa-miR-4679, hsa-miR-4680-3p, hsa-miR-4680-5p, hsa-miR-4685-3p,
hsa-miR-4685-5p, hsa-miR-4691-3p, hsa-miR-4691-5p, hsa-miR-4692, hsa-miR-4693-3p, hsa-miR-4695-3p, hsa-miR-4695-5p, hsa-miR-4697-3p, hsa-miR-4698, hsa-miR-4700-5p, hsa-miR-4701-5p, hsa-miR-4704-3p, hsa-miR-4705, hsa-miR-4709-3p, hsa-miR-4709-5p, hsa-miR-4711-3p, hsa-miR-4713-5p, hsa-miR-4717-3p, hsa-miR-4719, hsa-miR-4720-3p, hsa-miR-4722-3p, hsa-miR-4723-5p, hsa-miR-4725-5p, hsa-miR-4726-3p, hsa-miR-4728-5p,
hsa-miR-4731-3p, hsa-miR-4733-5p, hsa-miR-4736, hsa-miR-4739, hsa-miR-4742-5p, hsa-miR-4745-5p, hsa-miR-4748, hsa-miR-4753-3p, hsa-miR-4755-5p, hsa-miR-4756-3p, hsa-miR-4756-5p, hsa-miR-4760-5p, hsa-miR-4762-5p, hsa-miR-4763-3p, hsa-miR-4768-3p, hsa-miR-4768-5p, hsa-miR-4772-3p, hsa-miR-4776-3p, hsa-miR-4778-5p, hsa-miR-4779, hsa-miR-4781-5p, hsa-miR-4782-3p, hsa-miR-4782-5p, hsa-miR-4784, hsa-miR-4789-3p,
hsa-miR-4790-3p, hsa-miR-4790-5p, hsa-miR-4793-3p, hsa-miR-4793-5p, hsa-miR-4795-3p, hsa-miR-4795-5p, hsa-miR-4796-3p, hsa-miR-4797-5p, hsa-miR-4801, hsa-miR-483-3p, hsa-miR-483-5p, hsa-miR-484, hsa-miR-486-3p, hsa-miR-489-3p, hsa-miR-491-5p, hsa-miR-493-5p, hsa-miR-494-3p, hsa-miR-495-3p, hsa-miR-495-5p, hsa-miR-497-3p, hsa-miR-497-5p, hsa-miR-498-5p, hsa-miR-5002-5p, hsa-miR-5006-3p, hsa-miR-500a-5p,
hsa-miR-501-5p, hsa-miR-5010-3p, hsa-miR-5010-5p, hsa-miR-504-3p, hsa-miR-5047, hsa-miR-505-3p, hsa-miR-505-5p, hsa-miR-506-3p, hsa-miR-506-5p, hsa-miR-508-5p, hsa-miR-509-3-5p, hsa-miR-509-5p, hsa-miR-510-3p, hsa-miR-513a-3p, hsa-miR-513a-5p, hsa-miR-513c-3p, hsa-miR-515-5p, hsa-miR-516a-3p, hsa-miR-516b-3p, hsa-miR-516b-5p, hsa-miR-5186, hsa-miR-5187-3p, hsa-miR-5190, hsa-miR-5193, hsa-miR-5194,
hsa-miR-5196-3p, hsa-miR-519d-3p, hsa-miR-519e-5p, hsa-miR-520a-3p, hsa-miR-520a-5p, hsa-miR-520b-3p, hsa-miR-520c-3p, hsa-miR-520d-3p, hsa-miR-520e-3p, hsa-miR-522-3p, hsa-miR-524-5p, hsa-miR-525-5p, hsa-miR-526b-3p, hsa-miR-526b-5p, hsa-miR-532-3p, hsa-miR-541-3p, hsa-miR-541-5p, hsa-miR-542-5p, hsa-miR-544a, hsa-miR-545-3p, hsa-miR-548a-3p, hsa-miR-548aa, hsa-miR-548ac, hsa-miR-548ae-3p, hsa-miR-548ah-3p,
hsa-miR-548ah-5p, hsa-miR-548aj-3p, hsa-miR-548am-3p, hsa-miR-548an, hsa-miR-548ap-3p, hsa-miR-548aq-3p, hsa-miR-548ar-3p, hsa-miR-548at-5p, hsa-miR-548av-3p, hsa-miR-548az-3p, hsa-miR-548az-5p, hsa-miR-548bb-3p, hsa-miR-548c-3p, hsa-miR-548d-3p, hsa-miR-548e-3p, hsa-miR-548e-5p, hsa-miR-548f-3p, hsa-miR-548g-3p, hsa-miR-548h-3p, hsa-miR-548j-3p, hsa-miR-548n, hsa-miR-548o-3p, hsa-miR-548s, hsa-miR-548t-3p, hsa-miR-548t-5p,
hsa-miR-548x-3p, hsa-miR-548z, hsa-miR-552-3p, hsa-miR-552-5p, hsa-miR-5571-5p, hsa-miR-558, hsa-miR-5581-5p, hsa-miR-5582-3p, hsa-miR-5584-3p, hsa-miR-5586-3p, hsa-miR-5587-5p, hsa-miR-5588-3p, hsa-miR-5589-3p, hsa-miR-559, hsa-miR-5590-5p, hsa-miR-561-3p, hsa-miR-5683, hsa-miR-5688, hsa-miR-569, hsa-miR-5691, hsa-miR-5692a, hsa-miR-5692b, hsa-miR-5692c, hsa-miR-5698, hsa-miR-5700,
hsa-miR-5701, hsa-miR-5702, hsa-miR-5706, hsa-miR-573, hsa-miR-574-3p, hsa-miR-576-5p, hsa-miR-581, hsa-miR-582-5p, hsa-miR-586, hsa-miR-588, hsa-miR-592, hsa-miR-593-3p, hsa-miR-599, hsa-miR-600, hsa-miR-605-3p, hsa-miR-605-5p, hsa-miR-6068, hsa-miR-607, hsa-miR-6072, hsa-miR-6073, hsa-miR-6077, hsa-miR-608, hsa-miR-6083, hsa-miR-6086, hsa-miR-6126,
hsa-miR-6134, hsa-miR-615-3p, hsa-miR-618, hsa-miR-623, hsa-miR-624-3p, hsa-miR-625-5p, hsa-miR-627-5p, hsa-miR-630, hsa-miR-632, hsa-miR-637, hsa-miR-639, hsa-miR-6499-3p, hsa-miR-6503-5p, hsa-miR-6504-3p, hsa-miR-6507-5p, hsa-miR-6509-3p, hsa-miR-651-3p, hsa-miR-6512-3p, hsa-miR-6513-5p, hsa-miR-6516-5p, hsa-miR-652-3p, hsa-miR-654-3p, hsa-miR-656-3p, hsa-miR-658, hsa-miR-665,
hsa-miR-670-3p, hsa-miR-671-5p, hsa-miR-6715b-3p, hsa-miR-6715b-5p, hsa-miR-6720-5p, hsa-miR-6721-5p, hsa-miR-6727-3p, hsa-miR-6729-3p, hsa-miR-6730-3p, hsa-miR-6731-5p, hsa-miR-6732-5p, hsa-miR-6733-3p, hsa-miR-6733-5p, hsa-miR-6734-3p, hsa-miR-6734-5p, hsa-miR-6736-3p, hsa-miR-6738-5p, hsa-miR-6739-3p, hsa-miR-6739-5p, hsa-miR-6740-3p, hsa-miR-6745, hsa-miR-6747-3p, hsa-miR-6748-5p, hsa-miR-6749-3p, hsa-miR-6752-3p,
hsa-miR-6752-5p, hsa-miR-6754-5p, hsa-miR-6756-3p, hsa-miR-6756-5p, hsa-miR-6758-3p, hsa-miR-6758-5p, hsa-miR-6764-5p, hsa-miR-6766-3p, hsa-miR-6766-5p, hsa-miR-6769a-5p, hsa-miR-6769b-5p, hsa-miR-6777-5p, hsa-miR-6778-3p, hsa-miR-6780a-3p, hsa-miR-6783-5p, hsa-miR-6785-5p, hsa-miR-6787-3p, hsa-miR-6791-3p, hsa-miR-6792-3p, hsa-miR-6793-3p, hsa-miR-6793-5p, hsa-miR-6795-5p, hsa-miR-6798-5p, hsa-miR-6801-5p, hsa-miR-6805-3p,
hsa-miR-6807-3p, hsa-miR-6807-5p, hsa-miR-6809-3p, hsa-miR-6809-5p, hsa-miR-6810-5p, hsa-miR-6814-5p, hsa-miR-6826-5p, hsa-miR-6829-3p, hsa-miR-6830-5p, hsa-miR-6832-3p, hsa-miR-6833-3p, hsa-miR-6834-5p, hsa-miR-6835-3p, hsa-miR-6836-3p, hsa-miR-6837-5p, hsa-miR-6840-3p, hsa-miR-6842-5p, hsa-miR-6844, hsa-miR-6847-3p, hsa-miR-6847-5p, hsa-miR-6849-3p, hsa-miR-6853-3p, hsa-miR-6855-3p, hsa-miR-6856-3p, hsa-miR-6856-5p,
hsa-miR-6857-3p, hsa-miR-6864-3p, hsa-miR-6866-3p, hsa-miR-6868-3p, hsa-miR-6870-3p, hsa-miR-6870-5p, hsa-miR-6871-3p, hsa-miR-6872-3p, hsa-miR-6874-3p, hsa-miR-6875-3p, hsa-miR-6881-3p, hsa-miR-6883-5p, hsa-miR-6884-3p, hsa-miR-6885-3p, hsa-miR-6885-5p, hsa-miR-6887-3p, hsa-miR-6887-5p, hsa-miR-6888-5p, hsa-miR-6890-3p, hsa-miR-6891-3p, hsa-miR-6894-5p, hsa-miR-6895-5p, hsa-miR-7-1-3p, hsa-miR-7-5p, hsa-miR-7106-5p,
hsa-miR-7109-5p, hsa-miR-7110-5p, hsa-miR-7111-3p, hsa-miR-7111-5p, hsa-miR-7113-3p, hsa-miR-7113-5p, hsa-miR-7150, hsa-miR-7151-3p, hsa-miR-7152-5p, hsa-miR-7154-3p, hsa-miR-7155-5p, hsa-miR-7156-3p, hsa-miR-7156-5p, hsa-miR-7157-5p, hsa-miR-7159-3p, hsa-miR-7162-5p, hsa-miR-744-3p, hsa-miR-744-5p, hsa-miR-759, hsa-miR-765, hsa-miR-766-3p, hsa-miR-766-5p, hsa-miR-7703, hsa-miR-7845-5p, hsa-miR-7852-3p,
hsa-miR-8055, hsa-miR-8059, hsa-miR-8061, hsa-miR-8065, hsa-miR-8068, hsa-miR-8070, hsa-miR-8081, hsa-miR-8082, hsa-miR-8084, hsa-miR-8085, hsa-miR-8089, hsa-miR-8485, hsa-miR-873-3p, hsa-miR-875-5p, hsa-miR-877-3p, hsa-miR-877-5p, hsa-miR-887-5p, hsa-miR-888-3p, hsa-miR-892a, hsa-miR-9-5p, hsa-miR-921, hsa-miR-92a-2-5p, hsa-miR-92a-3p, hsa-miR-92b-3p, hsa-miR-93-3p,
hsa-miR-93-5p, hsa-miR-937-5p, hsa-miR-940, hsa-miR-942-3p, hsa-miR-942-5p, hsa-miR-943, hsa-miR-9500, hsa-miR-96-5p, hsa-miR-98-5p
